# abnormal development of main body axis

Organism: Xenopus laevis
Source: Xenbase phenotype annotations

An abnormal development of the main body axis.

Genes whose perturbation gives this phenotype (2):
- nodal1.L (nodal homolog 1 L homeolog): mRNA injection PMID:38968117
- nodal1.S (nodal homolog 1 S homeolog): mRNA injection PMID:38968117

Identifier: XPO:0142015
